Organism: Mus musculus
Source: Enrichr library KOMP2 Mouse Phenotypes 2022
Set type: genes associated with a phenotype
Resource: https://www.mousephenotype.org/

Genes (15):
- Babam1 (BRISC and BRCA1 A complex member 1)
- Btbd1 (BTB domain containing 1)
- Clnk (cytokine-dependent hematopoietic cell linker)
- Edc3 (enhancer of mRNA decapping 3)
- Krt33b (keratin 33B)
- Mid1 (midline 1)
- Ncf1 (neutrophil cytosolic factor 1)
- Pnkp (polynucleotide kinase 3'- phosphatase)
- Ptpn14 (protein tyrosine phosphatase, non-receptor type 14)
- Rfk (riboflavin kinase)
- Rnf223 (ring finger protein 223)
- Spink13 (serine peptidase inhibitor, Kazal type 13)
- Timp2 (tissue inhibitor of metalloproteinase 2)
- Vstm2a (V-set and transmembrane domain containing 2A)
- Zc3h8 (zinc finger CCCH type containing 8)

Set: Single Kidney (MP:0003604)
